Set: protein-arginine N-methyltransferase activity (GO:0016274)
Species: Caenorhabditis elegans
Database: WormEnrichr library Coexpression Predicted GO Molecular Function 2018
Set type: genes predicted for the term from their co-expression with genes already linked to it

Genes (137):
aap-1, ani-2, apc-1, aptf-3, ari-1.3, asb-1, atl-1, C17G10.1, cas-2, cdk-11.1, cep-1, cku-70, clk-2, cpb-3, cpsf-3, cua-1, cyk-3, dcr-1, ddb-1, dna-2, dpt-1, drh-3, drp-1, dyci-1, eef-1G,
egl-45, ego-1, eif-2A, elpc-1, eri-1, etc-1, exo-1, exos-9, F23H11.2, F52C6.3, F55A11.4, F56D2.2, fan-1, fbf-1, fbf-2, gla-3, gld-3, glh-2, glh-3, glp-1, gmps-1, gop-1, got-2.1, hda-6, hex-4,
him-1, him-3, hira-1, ima-1, imb-2, imb-3, inx-14, K02F3.12, K12D12.5, klp-19, lars-1, let-611, lex-1, mct-5, mes-6, met-2, mop-25.3, mre-11, msh-2, msh-5, msh-6, mtg-1, mtr-4, mut-7, natc-1,
nfi-1, nish-1, nol-9, npp-10, npp-9, orc-5, pam-1, parg-1, parn-1, pash-1, patr-1, pgap-1, pgs-1, pigo-1, pink-1, plk-1, pold-1, pold-2, pole-1, polq-1, ppw-1, prde-1, prg-1, prp-39, puf-8,
qars-1, rad-50, rars-1, rcor-1, rpa-1, rpb-2, rpc-1, rpn-10, rpn-2, rrf-3, rtel-1, ruvb-2, sart-3, sdha-2, sel-10, sep-1, smg-7, smgl-2, smrc-1, snpc-1.1, spd-2, T16G12.6, tbcd-1, tim-1, toe-1,
uba-1, ufd-3, usp-46, vps-16, wago-1, wee-1.3, wrn-1, xpo-3, Y48B6A.10, Y55F3AM.9, ythc-2, zyg-9
